# regulation of centrosome duplication (GO:0010824)

Organism: Mus musculus
Source: miEAA, GO Annotations indirect mature

microRNAs (46):
mmu-miR-1187, mmu-miR-1195, mmu-miR-1198-5p, mmu-miR-1199-5p, mmu-miR-124-3p, mmu-miR-125b-5p, mmu-miR-1264-3p, mmu-miR-138-5p, mmu-miR-146b-5p, mmu-miR-1958, mmu-miR-195a-5p, mmu-miR-199a-5p, mmu-miR-200a-3p, mmu-miR-204-5p, mmu-miR-217-5p, mmu-miR-22-3p, mmu-miR-297a-5p, mmu-miR-297b-5p, mmu-miR-297c-5p, mmu-miR-29b-3p, mmu-miR-301b-3p, mmu-miR-3060-3p, mmu-miR-3069-5p, mmu-miR-3089-5p, mmu-miR-329-3p,
mmu-miR-340-5p, mmu-miR-34a-5p, mmu-miR-362-3p, mmu-miR-376c-3p, mmu-miR-466a-5p, mmu-miR-466d-5p, mmu-miR-466e-5p, mmu-miR-466i-3p, mmu-miR-466i-5p, mmu-miR-466k, mmu-miR-466l-5p, mmu-miR-466p-5p, mmu-miR-511-3p, mmu-miR-5134-5p, mmu-miR-5135, mmu-miR-665-3p, mmu-miR-706, mmu-miR-760-5p, mmu-miR-7b-5p, mmu-miR-881-3p, mmu-miR-9-5p
